LCA5 (Homo sapiens): relations recorded in MSigDB transcription factor motif sets

LCA5 has its expression controlled by ESRRA; RORA; SF1.